# NONHSAG024681

Organism: Homo sapiens
Source: miEAA, NPInter mature

microRNAs (4):
hsa-miR-219a-5p, hsa-miR-7-2-3p, hsa-miR-152-3p, hsa-miR-31-5p
